Set: calcium channel regulator activity
Species: Homo sapiens
Database: Harmonizome dataset GO Molecular Function Annotations 2015
Description: Modulates the activity of a calcium channel. (Gene Ontology, GO_0005246)
Link: http://amigo.geneontology.org/amigo/term/GO:0005246
Set type: molecular function

Genes (32):
- AMBP (alpha-1-microglobulin/bikunin precursor)
- CACNA2D1 (calcium voltage-gated channel auxiliary subunit alpha2delta 1)
- CACNA2D2 (calcium voltage-gated channel auxiliary subunit alpha2delta 2)
- CACNA2D3 (calcium voltage-gated channel auxiliary subunit alpha2delta 3)
- CACNA2D4 (calcium voltage-gated channel auxiliary subunit alpha2delta 4)
- CAV3 (caveolin 3)
- CRISP1 (cysteine rich secretory protein 1)
- FKBP1A (FKBP prolyl isomerase 1A)
- FKBP1B (FKBP prolyl isomerase 1B)
- GNB2 (G protein subunit beta 2)
- GRM2 (glutamate metabotropic receptor 2)
- GRM3 (glutamate metabotropic receptor 3)
- GRM7 (glutamate metabotropic receptor 7)
- HPCAL4 (hippocalcin like 4)
- ITPR1 (inositol 1,4,5-trisphosphate receptor type 1)
- MCUB (mitochondrial calcium uniporter dominant negative subunit beta)
- NPY (neuropeptide Y)
- NPY2R (neuropeptide Y receptor Y2)
- NRXN1 (neurexin 1)
- NRXN2 (neurexin 2)
- NRXN3 (neurexin 3)
- PACSIN3 (protein kinase C and casein kinase substrate in neurons 3)
- PHPT1 (phosphohistidine phosphatase 1)
- PLN (phospholamban)
- PRKCB (protein kinase C beta)
- PRKG1 (protein kinase cGMP-dependent 1)
- SGK1 (serum/glucocorticoid regulated kinase 1)
- SLC30A1 (solute carrier family 30 member 1)
- SRI (sorcin)
- STIM2 (stromal interaction molecule 2)
- STX1A (syntaxin 1A)
- TNNI3 (troponin I3, cardiac type)
